# culture

Organism: Homo sapiens
Source: Harmonizome dataset GeneRIF Biological Term Annotations
Set type: biological term
Association: gene-biological term associations from literature-supported statements describing functions of genes
Measurement: association by literature curation

Genes (440):
PCSK2, SEMA3C, DEFB4A, CEACAM1, TFPI, CDH1, MPL, F3, IFNG, EFEMP1, CLOCK, TGFBR1, PLIN2, GNAS, TAL1, GHRL, IGFBP3, PDCD1, PDGFRB, MIR146A, CSH2, CD226, MIR146B, CACNA1C, GPSM1,
LRRK2, AGR2, POSTN, NGF, ELN, PPARGC1A, F5, PPARA, CHI3L1, FLI1, CCL19, MBOAT4, GJA1, PGF, PCSK1, PI4KA, PDPN, BMP7, PTGS2, CCL5, GMNN, HSPA7, WT1, NUCB2, ITGAX,
TNFRSF10B, SHOX, HSPA5, SFN, CD59, SLC40A1, TP53, IL2RA, CFTR, ACAN, CD34, ITGB1, PLK1, RIPK1, FCER1A, EPAS1, IL17RC, GRN, MTOR, CDKN1A, SNCA, APP, ID1, MAPT, IL4,
CD4, CCL3, C3, MIR375, NDRG1, EZH2, TXN, DBH, ADCY1, STIL, RXRA, IL10, SRSF1, ALG2, LAMA5, PABPN1, AMY1A, IGFBP1, DRD2, CSF2, CX3CL1, CHEK2, GFER, CDH13, EGF,
UBE2Z, ANG, NRDC, HTRA1, IL18, PLA2G1B, UCP3, PAX4, CTSS, EP300, TTR, MYC, H2AX, HMOX1, VCAN, IL21, MIR222, RHBDL2, CXCR3, ADCY3, ESR2, PTHLH, TNFRSF1A, RXRG, NDN,
SFTPD, MAPK3, NPPA, RPS17, MMP7, PSEN1, MCAM, THBD, PDPK1, LIF, DLL4, PDHA1, ITGAL, MIR299, ALDH1A1, SLC32A1, CCL4, CXCL8, PLK3, PAPPA, PRKG1, CLDN6, MIR200C, ZDHHC17, ADAM17,
GSTP1, ITGAV, KLRK1, CYP26A1, TMPRSS11E, ADCY8, PDCD10, TERT, CHST10, CDC42, FOXP3, ERBB4, CXCL16, REST, SUMO1, ITGB4, AGTR2, KRAS, CXCL5, BST2, CCL2, CALCA, SMARCA2, PINK1, NFE2L2,
ACO1, PAK1, NANOG, EGFR, JAG1, AR, S100A11, CXCL11, MAPK14, BRAF, CYP2C19, ABCB1, TNFSF10, SAFB, PRKAA2, ASNS, XDH, DLK1, SLCO1B1, HAMP, IL6ST, VNN2, CFLAR, PARP1, KCNH2,
EPO, AGER, EDNRB, XBP1, IL2, MST1, MST1R, IL3, TGFB1, PTEN, SPTA1, NDRG2, TGM2, IGF1R, FOXO1, CCR5, APOA2, EWSR1, CDC34, APEX1, ATXN1, PTK2B, TGFB3, CTSL, IL15,
PTPA, DPF2, ALOX5, APOE, LMO2, DIO3, GBA1, AXIN1, ZG16B, WWP1, VEGFA, CP, NGB, MMP9, SOD1, IRS1, SNRNP200, TFF3, PDX1, STUB1, DPYD, MUC16, MAGEB2, KCNMB1, FYN,
CTLA4, PER1, IDH1, CHEK1, TGFB2, HIF1A, ITGB6, TLR5, TH, FGF2, EGR1, MRE11, MYD88, BRS3, PIN1, HLA-A, CTNNA1, KLF6, BGLAP, GDF5, ESR1, DEFB104A, MCL1, SKP2, TMPRSS13,
HSPE1, IL7, KIT, E2F2, ALDH2, IBSP, BMP2, S1PR2, TNF, TLX1, DCX, TNFRSF11B, ADAM9, SORT1, UCHL1, BMP4, IL17A, ABCG2, MMP2, SHC1, PPM1D, FBLN5, MIRLET7I, MIRLET7A1, LYZ,
STAT3, AHR, PTP4A3, TNFSF11, FLCN, SLC2A4, APOA1, IL1A, HBEGF, COL18A1, BDNF, PTPRC, COL1A1, CD63, ICAM1, ACHE, TSC2, MFAP5, UCN, LILRB5, AGTR1, HP, NBN, DHX29, TIMP3,
RORA, NCR3, FOXO3, MSRA, COMT, SLCO1B3, CXCL9, POU5F1, MIR221, S100A6, MET, MAGEB1, IDO1, BPIFA1, HNRNPA1, RARA, NEWENTRY, CADM1, VWF, COL2A1, SCNN1G, LMNA, SELL, VCAM1, MB,
AKT1, ALK, PRMT5, CSF3, SEL1L, HGF, ADIPOQ, FGFR3, CCL20, TGM1, IL1B, PPIA, OSM, ODR4, CHGA, P4HB, DLL1, TRIM62, TPBG, TEK, CMA1, HSPB1, ETFB, MUC1, BCL2,
MX1, MAPK1, RUNX2, NEU1, MIF, FFAR3, NOX4, PLA2G3, GLUL, TGM3, LRP1, H19, NES, HTT, MMP12, BMI1, FASLG, CASP3, VEGFD, NOS2, CXCL1, RUVBL1, MPC2, CCND2, RDH10,
AQP3, DMPK, NFKBIA, MMP11, SOX2, CXCL12, IGF1, EDN1, MPC1, FBN1, NEFH, SNRPN, SCNN1B, CXCR4, BIRC5, IGFBP2, CDKN1B, RAD50, NOD1, CAV1, LPCAT3, NOTCH1, ITM2B, IL6, RHD,
NFKB1, LEP, KCNQ1OT1, SPP1, ELANE, FMR1, IL1RN, HEY2, ADAMTS13, SLC30A2, MUC5AC, CYP19A1, TBP, ACKR5, CRYAB
